# TTC7B

Organism: Homo sapiens
Source: miEAA, miRTarBase mature

microRNAs (3):
hsa-miR-375-3p, hsa-miR-9-5p, hsa-miR-92a-3p
